# acetolactate synthase activity

Organism: Candidozyma auris
Source: Gene Ontology annotations
Aspect: molecular function
Evidence codes: IEA electronic annotation

Catalysis of the reaction: H+ + 2 pyruvate = (2S)-2-acetolactate + CO2. Can also convert 2-oxobutanoate and pyruvate to (S)-2-ethyl-2-hydroxy-3-oxobutanoate.

Genes annotated directly (2):
- CJI97_004523: enables, IEA
- CJI97_002682: enables, IEA

Identifier: GO:0003984
Parent terms: is a transketolase or transaldolase activity
